Middle East respiratory syndrome
Homo sapiens, Alliance of Genome Resources disease annotations

A Coronavirus infectious disease that is characterized by severe respiratory illness, including fever, cough, and shortness of breath and that has material basis in Middle East respiratory syndrome-related coronavirus (MERS-CoV, Betacoronavirus cameli).

Identifier: DOID:0080642
Synonyms: MERS; MERS (Middle East respiratory syndrome)
Parent terms: is a Coronavirus infectious disease
Evidence codes: IEA electronic annotation; IMP mutant phenotype

Associated genes (1):
- DPP4 (dipeptidyl peptidase 4): implicated, IMP PMID:31838832; IMP PMID:30626685; IMP PMID:30256968 | implicated via orthology, IEA based on Dpp4 (Mmu)
